NONMMUG042585
Mus musculus, miEAA, NPInter mature

microRNAs (3):
- mmu-miR-532-5p
- mmu-miR-6339
- mmu-miR-6386
